GO term: negative regulation of mitotic telomere tethering at nuclear periphery
Species: Candida albicans SC5314
Database: Gene Ontology annotations
Description: Any process that stops, prevents or reduces the frequency, rate or extent of mitotic telomere tethering at nuclear periphery.
Identifier: GO:1904537
Synonyms: down regulation of mitotic telomere tethering at nuclear periphery; down-regulation of mitotic telomere tethering at nuclear periphery; downregulation of mitotic telomere tethering at nuclear periphery
Parent terms: is a negative regulation of biological process; is a regulation of mitotic telomere tethering at nuclear periphery
Regulates: negatively regulates mitotic telomere tethering at nuclear periphery
Aspect: biological process
Evidence codes: IEA electronic annotation

Genes annotated directly (1):
- CDC28 (cyclin-dependent serine/threonine-protein kinase): acts upstream of or within, IEA
